GO term: synaptonemal structure
Species: Arabidopsis thaliana
Database: Gene Ontology annotations
Description: A proteinaceous scaffold found between homologous chromosomes during meiosis.
Identifier: GO:0099086
Parent terms: is a cellular anatomical structure; part of condensed nuclear chromosome
Child terms with annotated genes: synaptonemal complex (8)
Aspect: cellular component
Evidence codes: IPI physical interaction

Genes annotated directly (1):
- AT2G33793 (DNA ligase-like protein): colocalizes with, IPI with ASY3 PMID:30002256

Further genes annotated to more specific terms (8):
AT3G28370, ZYP1b, AT1G33500, AT4G24710, AT4G18490, ASY1, MRE11, ZYP1a
